EHMT1
Homo sapiens, Enrichr library BioPlex 2017

Set type: proteins that physically interact with the named protein or belong to its complex
Resource: http://bioplex.hms.harvard.edu/

Genes (10):
XAGE3, ZNF462, ZBTB46, XAGE2, SUV39H2, SIRT6, CTBP1, L3MBTL1, HDAC1, MIER2
